Gene list: BL3600 (TP53BP2)
Species: Homo sapiens
Database: Harmonizome dataset NURSA Protein Complexes
Set type: protein complex
Association: protein-protein complex associations by identification of protein in complex recovered using IP-MS
Measurement: protein complex by immuno-precipitation followed by mass spectrometry

Genes (100):
- NUCLEOLIN (nucleolin multifunctional protein)
- SFPQ (splicing factor proline and glutamine rich)
- BRD3 (bromodomain containing 3)
- PALS1 (protein associated with LIN7 1, MAGUK p55 family member)
- RAD50 (RAD50 double strand break repair protein)
- DDHD1 (DDHD domain containing 1)
- WASHC2C (WASH complex subunit 2C)
- HSPB1 (heat shock protein family B (small) member 1)
- KPNB1 (karyopherin subunit beta 1)
- PGK1 (phosphoglycerate kinase 1)
- CDC27 (cell division cycle 27)
- HSPA1A (heat shock protein family A (Hsp70) member 1A)
- HSP90AA1 (heat shock protein 90 alpha family class A member 1)
- DNASE1L3 (deoxyribonuclease 1L3)
- RASSF8 (Ras association domain family member 8)
- CALML3 (calmodulin like 3)
- CCT3 (chaperonin containing TCP1 subunit 3)
- NOLC1 (nucleolar and coiled-body phosphoprotein 1)
- TRIM28 (tripartite motif containing 28)
- CCAR2 (cell cycle and apoptosis regulator 2)
- LDHA (lactate dehydrogenase A)
- PARD3 (par-3 family cell polarity regulator)
- CDC23 (cell division cycle 23)
- ANAPC1 (anaphase promoting complex subunit 1)
- DDX5 (DEAD-box helicase 5)
- DDX3X (DEAD-box helicase 3 X-linked)
- ANAPC2 (anaphase promoting complex subunit 2)
- UBR5 (ubiquitin protein ligase E3 component n-recognin 5)
- TRIM33 (tripartite motif containing 33)
- TFRC (transferrin receptor)
- PRKCI (protein kinase C iota)
- EPPK1 (epiplakin 1)
- BCAR1 (BCAR1 scaffold protein, Cas family member)
- TFCP2 (transcription factor CP2)
- CCNT1 (cyclin T1)
- CAPZA1 (capping actin protein of muscle Z-line subunit alpha 1)
- DSP (desmoplakin)
- PPP1CA (protein phosphatase 1 catalytic subunit alpha)
- BRCA1 (BRCA1 DNA repair associated)
- HSP90AB1 (heat shock protein 90 alpha family class B member 1)
- EEF1B2P3 (eukaryotic translation elongation factor 1 beta 2 pseudogene 3)
- HEXIM1 (HEXIM P-TEFb complex subunit 1)
- DDX17 (DEAD-box helicase 17)
- PARP1 (poly(ADP-ribose) polymerase 1)
- DHX16 (DEAH-box helicase 16)
- ABCF1 (ATP binding cassette subfamily F member 1)
- RAD18 (RAD18 E3 ubiquitin protein ligase)
- IQGAP1 (IQ motif containing GTPase activating protein 1)
- EEF1D (eukaryotic translation elongation factor 1 delta)
- DSG1 (desmoglein 1)
- RASSF7 (Ras association domain family member 7)
- KIF2C (kinesin family member 2C)
- RELCH (RAB11 binding and LisH domain, coiled-coil and HEAT repeat containing)
- MCM7 (minichromosome maintenance complex component 7)
- ACTG1 (actin gamma 1)
- MKI67 (marker of proliferation Ki-67)
- JUP (junction plakoglobin)
- GAPDH (glyceraldehyde-3-phosphate dehydrogenase)
- GATAD2A (GATA zinc finger domain containing 2A)
- HRNR (hornerin)
- SPTBN1 (spectrin beta, non-erythrocytic 1)
- TOP2A (DNA topoisomerase II alpha)
- SNRNP200 (small nuclear ribonucleoprotein U5 subunit 200)
- RAD54B (RAD54 homolog B)
- CDC16 (cell division cycle 16)
- FAM120B (family with sequence similarity 120 member B)
- CALML5 (calmodulin like 5)
- ANAPC7 (anaphase promoting complex subunit 7)
- TCOF1 (treacle ribosome biogenesis factor 1)
- HSPA6 (heat shock protein family A (Hsp70) member 6)
- VARS1 (valyl-tRNA synthetase 1)
- PATJ (PATJ crumbs cell polarity complex component)
- MATR3 (matrin 3)
- EEF1A1 (eukaryotic translation elongation factor 1 alpha 1)
- SSRP1 (structure specific recognition protein 1)
- CCAR1 (cell division cycle and apoptosis regulator 1)
- BCL9L (BCL9 like)
- TUBA1B (tubulin alpha 1b)
- BARD1 (BRCA1 associated RING domain 1)
- EFTUD2 (elongation factor Tu GTP binding domain containing 2)
- HNRNPU (heterogeneous nuclear ribonucleoprotein U)
- HNRNPK (heterogeneous nuclear ribonucleoprotein K)
- HSPA1L (heat shock protein family A (Hsp70) member 1 like)
- TUBA3C (tubulin alpha 3c)
- ACTC1 (actin alpha cardiac muscle 1)
- ANAPC4 (anaphase promoting complex subunit 4)
- FUS (FUS DNA/RNA binding protein)
- UBC (ubiquitin C)
- WASHC5 (WASH complex subunit 5)
- HNRNPA1 (heterogeneous nuclear ribonucleoprotein A1)
- TRPC5 (transient receptor potential cation channel subfamily C member 5)
- CHD3 (chromodomain helicase DNA binding protein 3)
- SUGP2 (SURP and G-patch domain containing 2)
- ATAD5 (ATPase family AAA domain containing 5)
- PITPNM1 (phosphatidylinositol transfer protein membrane associated 1)
- TUBB (tubulin beta class I)
- DNM2 (dynamin 2)
- CPS1 (carbamoyl-phosphate synthase 1)
- RFC1 (replication factor C subunit 1)
- TP53BP2 (tumor protein p53 binding protein 2)
